Organism: Homo sapiens
Source: Enrichr library CellMarker 2024
Set type: marker genes of a cell type
Resource: http://bio-bigdata.hrbmu.edu.cn/CellMarker/

Genes (13):
CD1C, CD207, CD209, CD4, CD40, CD80, CD83, CD86, CLEC9A, FCER1A, LY75, NELL1, PDCD1LG2

Set: Myeloid Dendritic Cell Lung Human
